# PIP(16:0/22:4(7Z,10Z,13Z,16Z))

Organism: Homo sapiens
Source: Harmonizome dataset HMDB Metabolites of Enzymes
Set type: metabolite
Association: protein-metabolite associations by manual literature curation
Measurement: association by literature curation

Genes (80):
INPP5D, PIGL, PIP4P2, PISD, ATP11B, ATP8B2, PLCXD2, ATP11C, PIGQ, PLCXD1, PTDSS1, PLCE1, ATP9A, PIK3CA, ATP8B3, PLCB3, ATP10A, PIGV, PLCZ1, PIP4P1, PIK3CD, PLSCR2, PTEN, PITPNM2, PITPNB,
PLSCR5, PLSCR3, PITPNM1, ATP8A2, PLCH2, PIGF, PIGH, PIK3CB, ACAP1, PIGM, PTDSS2, PLCD4, PLTP, PIGZ, CAVIN2, PIGS, TPTE2, PIGW, PLCG1, INPPL1, PIGB, PIGG, PITPNC1, PLSCR1, PLEKHA8,
PREX1, PIGA, PIK3C3, PIGC, PIGY, PIGU, PIGX, ASAP1, PLCD3, PLCG2, PIGT, ATP8A1, PLCB2, ATP8B4, PLSCR4, PLCB4, PIGO, PLCB1, ATP8B1, PIK3CG, PLA1A, PLCD1, PLCXD3, PITPNA, ATP11A,
PIGN, PLCH1, ATP10D, PITPNM3, ATP10B

Link: http://www.hmdb.ca/metabolites/HMDB09936
